GO term: inosine biosynthetic process
Species: Xenopus laevis
Database: Gene Ontology annotations
Description: The chemical reactions and pathways resulting in the formation of inosine, hypoxanthine riboside, a nucleoside found free but not in combination in nucleic acids except in the anticodons of some tRNAs.
Identifier: GO:0046103
Synonyms: inosine anabolism; inosine biosynthesis; inosine formation; inosine synthesis
Parent terms: is a inosine metabolic process; is a purine ribonucleoside biosynthetic process
Aspect: biological process
Evidence codes: ISS sequence or structural similarity

Genes annotated directly (1):
- ada.S (adenosine deaminase S homeolog): acts upstream of or within, ISS
